Organism: Homo sapiens
Source: Harmonizome dataset COMPARTMENTS Text-mining Protein Localization Evidence Scores 2025
Set type: cellular component
Association: protein-cellular component associations from automated text-mining of biomedical literature
Measurement: association by text-mining

Genes (1000):
IFT88, ARL13B, KIF3A, CEP290, SHH, PKD1, GLI1, PTCH1, GLI3, BBS1, OFD1, IFT20, GLI2, BBS4, NPHP1, PKHD1, FOXJ1, RPGRIP1L, DNAH5, RPGR, SUFU, CEP164, BBS2, INVS, IFT172,
TMEM67, IFT140, BBS7, NPHP4, DNAH11, TTC21B, BBS5, CCP110, SSTR3, RPE65, CC2D2A, DNAI1, ABCA4, DYNC2H1, AHI1, IFT27, BBS9, KIF7, IFT52, WDR19, NPHP3, IQCB1, RAB8A, CCDC39, BBS10,
RPGRIP1, PCNT, SERPINE2, CCDC40, CNTLN, MKS1, SPAG6, IHH, IFT80, TULP3, ARL3, IFT57, RSPH4A, DNAH9, NEK8, KIF17, HYDIN, GPR161, THPO, BBS12, KIF3B, DNAI2, IFT74, RSPH9, IFT81,
DNAAF1, DNAH1, SASS6, TMEM216, IFT46, MCIDAS, RAB3IP, PRH1, PRH2, RSPH1, ALMS1, PRPH2, DNALI1, CTNNB1, B9D1, SPEF2, WDR35, NEK9, TCTN1, DRC4, PKD1L1, EVC2, KIAA0586, IFT43, IFT122,
B9D2, CCNO, CROCC, CEP97, IFT25, RSPH3, TGFB1, AKAP4, CEP83, HDAC6, DNAAF4, TTBK2, PLK4, CPAP, ITGA2B, IFT54, TCTN2, GAPDH, DNAAF11, MCHR1, TTC8, CFAP43, ODF1, DNAAF3, MERTK,
USH2A, GATD3, VANGL2, MYO7A, CEP135, ODAD1, ZMYND10, SDCCAG8, DYNC2LI1, TMEM231, CETN2, ROM1, ODAD2, TRPV4, CALM3, DRC2, CFTR, RLBP1, MTOR, BBIP1, BEST1, AKT1, ODF2, ANKS6, RFX3,
RCVRN, RAB11A, DNAH2, PCDH15, ARL13A, CRX, DNAAF2, NIN, CNGB1, CALML3, TP53, PRKACB, CALML4, MUC5B, CALML6, PRKACG, MUC5AC, CALML5, PKD2L1, IFT38, IFT70B, DNAH7, EVC, DNAH6, NEK1,
TCTN3, IFT22, DNAAF19, MPL, ODAD3, INPP5E, KIF24, FBF1, CDH23, SCLT1, TJP1, SPAG17, DNAH17, IFT56, DNAAF5, DHH, RFX2, AKAP3, C2CD3, TUB, CFAP44, DYNC2I2, MYC, CPLANE1, GMNC,
PDE6D, GP1BA, KIFAP3, GUCY2D, DVL1, CEP89, TMEM237, RFX1, DNAAF6, DNAH8, PAX6, INS, MYH14, EGF, PTCH2, DYNLL1, PRKD1, CFAP298, CEP120, DYNLT1, WHRN, ADGRV1, WDPCP, NTN1, GRK1,
EFHC1, CBY1, LZTFL1, CEP131, DAW1, ADCY6, LGALS4, IL6, TULP1, TEKT1, PDE6B, HHIP, HTR6, AURKA, FN1, TEKT2, SPATA7, LCA5, PIK3CA, RNF7, IL1B, RAB23, RHOA, CIMAP3, CFAP251,
DRC1, CD34, CETN1, USH1C, TNF, PDGFRA, EYS, TTLL3, PIK3CG, CFAP69, PIK3CB, DYNC2I1, PLK1, NEK2, PACRG, RBP3, SPAG16, ARR3, CEP41, CLSTN1, RDH12, DYNC1I2, POC5, RSPH6A, CEP63,
CEP104, DNAH10, ODAD4, GUCA1ANB-GUCA1A, DNAH12, STIL, TLR5, NEDD9, NME8, SOX9, CEP152, FAM161A, SPAG1, VANGL1, OCRL, SOX2, PCM1, TTLL10, PCARE, GATA1, SRC, POC1B, FGF8, CDC42, GNAT2,
KIF2A, LRAT, CEP170, RDH8, EGFR, NR2E3, TBL1X, DVL2, GRK7, AIPL1, CNGA3, PF4, CELSR1, CFAP53, DEUP1, CFAP221, GSK3B, CEP19, ADCY10, INTU, OTX2, TMEM107, PDE6A, CFAP70, ITGB3,
RABIF, DCDC2, CFAP52, DRC7, PRICKLE2, CATSPER1, CNGB3, USH1G, TUBD1, TTLL1, CEP250, NRL, DZIP1, FGF10, ARF4, TEKT4, CNTROB, STK36, NDE1, PITX2, GP9, GAS1, CCDC63, CFAP54, TUBE1,
CFH, CD8A, VSX2, PROM1, CD4, DYNLT2B, ARL2, DNAJB13, TTLL6, RP1L1, SEPTIN2, CILK1, VWF, LMLN, MAPK3, GFAP, BOC, CSPP1, CASP3, DNAH3, IFNG, UNC119, FGF4, WNT5A, CFAP91,
CYS1, CDK5RAP2, TOGARAM1, BMP4, PRPF31, DZIP1L, AK7, SEPTIN12, ROPN1, CNGA1, KIF19, ARMC2, FGF9, CABYR, GLIS2, GUCA1B, FGF18, DYNLT2, ATOH1, IGF1, EXOC5, FSIP2, ERVFRD-1, WDR62, FGF3,
ERV3-1, SPI1, CFAP61, KITLG, SST, HSPA4, CCDC28B, CXCL8, EHD1, SPEF1, CIMAP1A, FGF7, FGF5, NES, TRIP11, PIEZO1, LEFTY2, CCDC146, FGF17, CNTRL, CEP192, AQP2, AVPR2, ADCY8, FGF20,
TTLL9, HNF1B, ERVW-1, FGF16, TTL, ARRB2, RAB28, FGF6, FGF22, PDE6C, CFAP65, RDH5, PRICKLE3, DRC5, HSP90AA1, SLCO6A1, CEP43, TEKT3, QRICH2, TTC29, CDHR1, CCL2, CEP128, CDK20, CCND1,
CLRN1, CEP78, STK11, CETN3, DYNC1H1, TTC21A, CDON, MC4R, RILPL1, JUN, STAT3, SCGB1A1, RAB10, FUZ, PRICKLE4, GRK2, WNT3A, ENKUR, ALPK3, HYLS1, KIF27, TTLL4, HIF1A, HSPD1, ALDH7A1,
CFAP300, PTEN, HSP90AB1, CEP162, CFAP47, CELSR2, NME5, ASPM, ARMC9, CFAP206, RAB5A, PRCD, CEP350, FLNA, PAX2, PTPRC, LEP, FOXA2, EZR, DCC, ROPN1L, IL10, TLR4, VHL, SPAG4,
SUN5, ELOVL4, TMEM17, TBC1D32, IL1A, OMP, PDE6H, DNAI4, CPLANE2, SIX3, BDNF, TFRC, OPN1SW, CXCL12, CCDC88C, CNGA2, ARMS2, ARRB1, CFAP58, MYO5A, H3-5, H3-4, H3C13, TTLL8, CDKN2A,
H3-7, TMEM138, CRY1, RILPL2, NXNL1, MNS1, BCL2, RAD51, NEK10, ANO2, LOX, SEPTIN4, TUBA1A, PECAM1, PIBF1, IQCE, CXXC1, CDK1, PRKCA, CEP20, NME7, CEP295, FGFR1, UNC119B, AXIN2,
TTLL7, IL3, RUNX2, ADCY5, LINC02610, CERKL, FZD6, KRT5, GANAB, OLIG2, NEK4, NEO1, AKAP1, ESPN, KIAA0753, CDH2, UNC5C, ANKS3, JAG1, NPY2R, PIK3C3, OPN4, DCX, LRP2, FAT4,
STX3, RCC1L, GNAT1, CFAP57, TSC2, ROBO2, APOE, PIH1D1, AGBL5, CDC20B, KATNIP, POC1A, IL13, NOG, LRRC45, ROBO1, MAF, ZIC3, NFKB1, SPAST, POMC, DCTN1, ASAP1, PHC3, ESR1,
KDR, NANOG, POU5F1, TXNDC15, IMPG1, RUNX1, RFX4, IL4, GLB1, PDZD7, KIF9, TLR2, CFAP45, NDEL1, SLC24A1, MUC1, CRY2, BICC1, BRAF, MAPRE3, CXCR4, CIBAR1, VCL, DYNLRB2, CATSPER2,
MYB, EFCAB7, SNTN, AXIN1, CD44, CCNL2, CREB1, SEPTIN7, JAK2, LEPROT, POU4F3, EXOC4, KIT, DPCD, IMPG2, APP, VTN, TERT, TUBA4A, TAMALIN, FGF13, CNGA4, NOTCH1, DNAL1, EXOC6,
CELSR3, MAP2K1, LTF, ISL1, PMCH, IFT70A, BMP2, BGLAP, LRP5, ANXA5, SCTR, CD274, TAS2R38, KLF4, CFAP74, TSSK6, IL11, RPAP3, GAPDHS, PIF1, CFAP20, CFAP157, SMAD4, PCNA, RCC1,
MMP9, MYCN, MINDY4, ACE2, SDR9C7, NODAL, NKX2-2, SMAD2, NBEAL2, PLEK, ACR, PDGFRB, ATG5, UMOD, ERBB2, ARL6, SCT, KCNU1, TNPO1, ODF4, NAT14, KIF2C, KATNB1, RD3, PIH1D2,
PPARG, GP6, PLEK2, EFCAB9, ACE, LRRC56, RTTN, PALS1, DNAH14, RAB6A, TUBB4B, GALNT11, TRPC1, CTBP2, KIF11, DRC9, NLRC4, AGFG1, PRM2, CEP72, CDK2, CATSPERB, NEK11, CAV1, NEUROD1,
ANKRD26, GJA1, BRCA1, SEC63, NOTCH2, DISC1, GOLPH3, CATSPERD, C3, AKAP9, MOK, SLC9C1, CDH5, ZNF423, H2BC21, DRC3, LAMP1, CALB1, HDAC9, LRRC23, FOS, KRT19, LEF1, UNC5B, DKK1,
CNTF, CCDC42, PDE4C, WNT1, ASCL1, GAS6, SNAI1, LOC102724560, CYCS, SCARB1, SPATA6, HPRT1, PSMA7, VPS72, MYH9, SCRIB, CIB2, TOPORS, CEP76, SERPINF1, INPP5B, NFE2, DYNLL2, CSF2, ANO1,
CALR, RABL2A, CHD7, IL2, CTRB1, TYRP1, GRPEL1, WNT11, LRRCC1, OCLN, TTLL11, HTRA1, FZD9, CTRB2, SOST, RDH11, CASP1, ADAMTSL4-AS2, POU4F1, AK8, KIF13B, ULK4, CLU, GLUL, SMAD9,
SOX17, POTEF, TSSK2, DNAI3, AIF1, GNAQ, TGFB2, GUCY2F, CATSPERZ, DNAAF10, ANKRD6, TMC1, CACNA1F, IGF1R, BRCA2, STRC, DNAL4, RSU1, CTTN, WAS, SMAD3, CSNK1A1, TSSK4, CUL3, PRPF8,
LEFTY1, KCTD17, NINL, MYO5B, ICAM1, ATM, DRAXIN, MUC4, CLPB, ONECUT1, CFAP410, LHX2, PKD2L2, RABEP1, ERLN, DVL3, UNC5D, MUC16, FGFR3, CALB2, NTRK1, KIF6, AURKB, ITGAM, GATA2,
DNTT, CFC1, IL18, HCLS1, ANO6, CPXM2, PARD3, WT1, ENO2, TULP2, PTK7, CTSD, KCNJ13, DRC11, TUBB3, ATP12A, CIMAP1B, STT3A, SQSTM1, TYRO3, PTHLH, SLIT3, SPA17, DCHS1, XPNPEP3,
PNKD, GSN, GPSM2, CCNA2, CDK5, ATP4A, DDI2, BECN1, SCUBE2, NKX6-2, SSX2IP, CLPX, GCG, DYNLT3, TEKT5, SP7, ZPR1, ROBO3, MYO15A, CCKAR, CATSPER3, ATG7, S100B, HVCN1, NKX2-1,
SAXO1, KIF3C, PTGS2, CLXN, SCARB2, RPS6KB1, HOOK1, NEFL, CLIP1, PDE6G, TUBB2A, NEDD1, DNAJB11, PAX8, PODXL, CD36, KCNA3, FGFR2, ARF1, ZPBP, MAP1B, FOXG1, TAL1, ITPR3, SEPTIN6,
NGF, MITF, MEIG1, BMP7, GOLGA2, WNT4, DICER1, AGTPBP1, CLTC, TRIM32, UNC5A, MAP4, NPY, RUVBL2, SLC26A8, NKX6-1, HSPE1, NCAM1, FBXL13, CCDC38, CKAP5, CFB, TUBA1C, FOXI1, MAPT,
TMEM218, DYNLRB1, CFAP100, LAP3, ANK3, CRB3, FIGN, ARMC3, RBFOX3, TRPM5, EML1, CFAP126, CX3CR1, CCL5, CCDC66, GPR88, RAB29, CNTN2, MDM2, GAST, CTLA4, EPAS1, WNT9B, MPHOSPH9, TGFBR1,
PMFBP1, ITPR1, EOMES, RSPH10B, RBPJ, COL1A1, THBS1, ZIC1, RAPGEF4, RAB8B, MORN1, CLTCL1, STAT1, TBX1, GPBAR1, FABP7, SYP, EMX1, PSMD5, PIEZO2, MYD88, TYR, NEUROG2, TTC12, TEK

Gene list: Cilium
A specialized eukaryotic organelle that consists of a filiform extrusion of the cell surface and of some cytoplasmic parts. Each cilium is largely bounded by an extrusion of the cytoplasmic (plasma) membrane, and contains a regular longitudinal array of microtubules, anchored to a basal body. (Gene Ontology, GO_0005929)
Link: http://amigo.geneontology.org/amigo/term/GO:0005929
